Organism: Aspergillus nidulans FGSC A4
Source: Gene Ontology annotations
Aspect: biological process
Evidence codes: IBA biological aspect of ancestor; IEA electronic annotation

Genes annotated directly (1):
- ANIA_10840 (endonuclease III domain-containing protein): involved in, IEA

Genes annotated directly: involved in, IBA; IEA (4):
- ANIA_06682 (8-oxoguanine glycosylase OGG1)
- ANIA_10978 (endonuclease III domain-containing protein)
- ANIA_05479 (mismatch-specific DNA-glycosylase)
- alkA (DNA-3-methyladenine glycosylase II)

Further genes annotated to more specific terms (1):
ANIA_07435

GO term: base-excision repair, AP site formation
The formation of an AP site, a deoxyribose sugar with a missing base, by DNA glycosylase which recognizes an altered base in DNA and catalyzes its hydrolytic removal. This sugar phosphate is the substrate recognized by the AP endonuclease, which cuts the DNA phosphodiester backbone at the 5' side of the altered site to leave a gap which is subsequently repaired.
Identifier: GO:0006285
Parent terms: is a DNA metabolic process; part of base-excision repair
Child terms with annotated genes: base-excision repair, AP site formation via deaminated base removal (1)
